# alpha-N-acetylgalactosaminide alpha-2,6-sialyltransferase activity

Organism: Mus musculus
Source: Gene Ontology annotations
Aspect: molecular function
Evidence codes: EXP inferred from experiment; IBA biological aspect of ancestor; IDA direct assay; IEA electronic annotation; ISO sequence orthology; ISS sequence or structural similarity

Catalysis of the reaction: CMP-N-acetylneuraminate + glycano-(1->3)-(N-acetyl-alpha-D-galactosaminyl)-glycoprotein = CMP + glycano-[(2->6)-alpha-N-acetylneuraminyl]-(N-acetyl-D-galactosaminyl)-glycoprotein.

Genes annotated directly (6):
- St6galnac1 (ST6 (alpha-N-acetyl-neuraminyl-2,3-beta-galactosyl-1,3)-N-acetylgalactosaminide alpha-2,6-sialyltransferase 1): enables, IDA PMID:10788794; IEA; IBA; ISO
- St6galnac2 (ST6 (alpha-N-acetyl-neuraminyl-2,3-beta-galactosyl-1,3)-N-acetylgalactosaminide alpha-2,6-sialyltransferase 2): enables, EXP PMID:8662927; IEA; ISS; IBA; 1 more
- St6galnac3 (ST6 (alpha-N-acetyl-neuraminyl-2,3-beta-galactosyl-1,3)-N-acetylgalactosaminide alpha-2,6-sialyltransferase 3): enables, IBA
- St6galnac4 (ST6 (alpha-N-acetyl-neuraminyl-2,3-beta-galactosyl-1,3)-N-acetylgalactosaminide alpha-2,6-sialyltransferase 4): enables, IBA
- St6galnac5 (ST6 (alpha-N-acetyl-neuraminyl-2,3-beta-galactosyl-1,3)-N-acetylgalactosaminide alpha-2,6-sialyltransferase 5): enables, IDA PMID:10521438; IBA
- St6galnac6 (ST6 (alpha-N-acetyl-neuraminyl-2,3-beta-galactosyl-1,3)-N-acetylgalactosaminide alpha-2,6-sialyltransferase 6): enables, IDA PMID:10702226; IBA

Identifier: GO:0001665
Parent terms: is a sialyltransferase activity
